# Lupus (localized and systemic)

Organism: Homo sapiens
Source: Enrichr library PheWeb 2019
Set type: genes mapped to variants associated with a trait
Resource: http://pheweb.sph.umich.edu/

Genes (17):
AL162389.1, AL590867.1, ARNT2, EIF3E, EPCAM, JDP2, MAP1LC3B2, MED13L, MSH2, NBPF12, NEDD9, NPPC, NPTX2, PFDN4, PTPRT, RP11-1084J3.4, UNC13C
